Set: axis specification (GO:0009798)
Species: Drosophila melanogaster
Database: FlyEnrichr library GO Biological Process GeneRIF Predicted zscore
Set type: genes predicted for the term from their co-expression with genes already linked to it

Genes (63):
- AGO1 (Argonaute-1)
- Antp (Antennapedia)
- B-H1 (BarH1)
- bou (boudin)
- bowl (brother of odd with entrails limited)
- Btk (Bruton tyrosine kinase)
- CBP (sarcoplasmic calcium-binding protein)
- chm (chameau)
- comm (commissureless)
- CtBP (C-terminal Binding Protein)
- Dcp-1 (Death caspase-1)
- Delta (delta)
- Dlish (Dachs ligand with SH3s)
- dlp (dally-like)
- Doc3 (Dorsocross3)
- drl (derailed)
- E(spl)m7-HLH (Enhancer of split m7, helix-loop-helix)
- E(spl)mgamma-HLH (Enhancer of split mgamma, helix-loop-helix)
- ed (echinoid)
- en (engrailed)
- Fas3 (Fasciclin 3)
- fj (four-jointed)
- fz (frizzled)
- fz2 (frizzled 2)
- gcm (glial cells missing)
- Gr43a (Gustatory receptor 43a)
- grh (grainy head)
- grn (grain)
- gukh (GUK-holder)
- hbs (hibris)
- hh (hedgehog)
- hid (head involution defective)
- hth (homothorax)
- Inx2 (Innexin 2)
- Inx3 (Innexin 3)
- jing (jing)
- kn (knot)
- Mad (Mothers against dpp)
- mid (midline)
- mirr (mirror)
- N (Notch)
- nkd (naked cuticle)
- nmo (nemo)
- noc (no ocelli)
- Nrg (Neuroglian)
- numb (numb)
- ogre (optic ganglion reduced)
- pcs (parcas)
- por (porcupine)
- ppk19 (pickpocket 19)
- Psi (P-element somatic inhibitor)
- rec (recombination-defective)
- rib (ribbon)
- rst (roughest)
- S (Star)
- salm (spalt major)
- shg (shotgun)
- Sxl (Sex lethal)
- Tollo (tollo)
- trn (tartan)
- vn (vein)
- wg (wingless)
- Wnt4 (Wnt oncogene analog 4)
